hsa-miR-199b-5p
Homo sapiens, Harmonizome dataset TargetScan Predicted Conserved microRNA Targets

Link: http://www.targetscan.org/cgi-bin/targetscan/vert_70/targetscan.cgi?mirg=hsa-miR-199b-5p
Set type: microRNA
Association: target gene-microRNA associations predicted using conserved miRNA seed sequences
Measurement: association by computational motif search

Genes (490):
ANKRD42, FZD6, ARHGAP12, HDLBP, ASRGL1, RALGAPA1, ARHGAP21, SOS2, RAB21, FLRT3, SARAF, ABCC1, EXOC8, NSG1, YIPF6, NTNG1, SORCS3, TGFB2, TST, NINL, C8orf88, HMCN1, RGS10, PODXL, ZNF629,
TBC1D14, PCYOX1, CELSR1, ZFYVE27, ONECUT2, USP31, C1GALT1, GPHRA, SUN1, MAGT1, VPS26A, AKAP1, SACS, MAB21L1, APBB1, IPO8, M6PR, LARGE1, ECE1, ZNF704, ZNF614, MAP3K11, GRB10, AUTS2, B3GNT1,
ZFP2, CCNJ, UNG, TIMM10, GCNT2, ZNF419, GPHRB, ZCCHC4, TSPAN6, ZNF516, PDPN, ZNF547, AKAP13, ATXN7, ZNF814, CYLC2, FZD4, ZNF563, KLHL29, WNT2, PAX3, P3H2, PAXBP1, PLXNA2, CLIP1,
SRRM1, NPAS2, RND1, TMEM63B, CCDC120, DNAJC3, ABHD17C, MYRF, MGAT4B, CACUL1, ZBTB42, RBBP4, BCAM, SULF1, TENM4, FAM107B, CCDC43, EHD4, RAD23B, KIAA0753, ZNF329, DDR1, PIK3CD, TBC1D8, RASSF2,
HSPA12A, GLIPR1, CCNL1, DRAM1, LYSMD3, PARP12, HAPLN1, KIF1B, NUP210, POMGNT1, UBL3, PLXND1, SNAI1, PPP1R2, ZDHHC21, RANBP2, TMEM215, MRPS25, PRPF40A, GIT1, ARRB2, PDE4D, ZNF844, STK4, MARCHF7,
ZNF579, MINDY3, ALS2, NAALADL2, NECTIN2, TSPAN5, WDR76, CLTC, DPP8, KPNA4, SLAMF8, WDR44, APMAP, AP1G1, SMARCD1, EPB41L1, ZNF544, ADD3, FAM234A, KL, NECTIN1, DGLUCY, SLC24A4, LMAN2, MYEF2,
DESI1, GMEB1, GJA5, EIF5B, RBM47, ZNF440, ZNF710, HSPA5, GPRC5A, UBAP1, SEC24C, OTX1, CRLS1, BEND3, CCDC88C, TMEM245, TOX3, SAT1, SIRT1, CSGALNACT1, ITGA3, TTC9, TAF9B, SEMA3F, ETS1,
WAPL, TRAF3, IKBKB, CELF2, R3HDM2, PNPLA6, RNF38, TUBG1, ZNF776, AFTPH, MRPL22, MICAL3, CDKN1B, NAA40, MAP4K3, SP1, YAF2, RNF11, USF3, CSDC2, TSPAN3, RBPMS, CDCA7L, JAG1, HDAC9,
MN1, PPFIBP1, JUNB, NAB2, MYO5A, CEP85L, PPM1L, APPBP2, FSTL4, UBE2G1, TTBK1, SLC35E1, SPRYD7, MCFD2, DYNC2LI1, RASSF3, BLCAP, RORB, FKBP5, SLC24A3, GSK3B, DDX3Y, ZCCHC2, ZDHHC9, DENND6A,
ZNF512B, PAQR9, MIER3, EPHA7, TRPM4, NIPAL3, MYH9, ZNF781, CDC73, OSGIN2, EMC10, OSR1, DDX3X, PXN, RGMB, PAN3, WIPI2, CAV1, NLK, NUP58, JMY, CDKN1C, JPH3, CNN1, ABCA1,
GARRE1, RAB9B, PLXNC1, RBM24, TM9SF3, SLF2, MATN2, DEPDC1B, RHEB, BTBD9, MFSD6, ITGA4, TAB3, SEMA6A, SMARCAD1, RANBP10, CAPRIN1, ACVR2B, ARF6, GPATCH8, FUT9, LCOR, BECN1, ARK2N, DDX6,
KLHL23, ACVR2A, SNX6, HIF1A, SLC9A8, MGAT3, USP27X, PHOSPHO2-KLHL23, CEP350, MAP2K4, ROCK1, SLC24A2, PKN2, ITCH, AGO1, MFHAS1, MARK4, TBL1XR1, AKAP3, PI4KA, PHACTR4, PPP6C, ARHGAP29, SLC4A8, ERLIN1,
PPM1B, MTMR3, ZBTB8A, HEXIM1, HIPK2, PHTF2, UBALD2, AQP11, NCOA2, NAA15, USP37, PMP22, POU3F1, ZNF706, ZBTB18, TANC2, ARAF, SMARCA4, ANKRD52, POGK, PPARGC1A, KPNB1, RBM23, CBL, PRTG,
PPP1R12A, KANK2, DLC1, ARIH2, SRL, LYRM2, OSTM1, VEGFA, REEP2, SERPINE1, CPSF6, ADGRA2, ACACA, SOX4, LRP4, NOTUM, NCSTN, NCEH1, PALS1, FSD1, ZBTB38, EPHA10, MAP3K12, FAM222B, RLIM,
WNT7B, ERBB4, IPO7, ARHGEF5, ATG14, CREBRF, UBE2Q1, ETS2, MINK1, DCTN2, BTBD3, FXR1, KIAA0040, TSPOAP1, ARHGAP19, XYLT1, ATG4D, ZNF652, PLEKHH1, NBL1, MICOS10-NBL1, SESN2, UBQLN4, ST6GAL1, LIMD2,
SRGAP3, WBP11, PTPRE, WDTC1, CACNB2, CD200, SRRM4, TIGD5, ZNF148, COL5A3, UHMK1, FBXO9, HOXA7, SLC2A4, NUFIP2, ZBTB46, KIT, ADAMTSL3, SLC45A3, ZNF654, ATXN7L1, TMEM123, HOXB6, GRIK3, PBRM1,
NCOR1, PHF20, TNFSF13, SLC35E4, ACVR1B, NFYC, FADS6, WNK3, EXTL3, RGMA, PTPN14, ZNF618, ANK3, CECR2, GANAB, LINC02872, HYCC2, ARID2, TVP23C, ABTB2, FBXO33, RANBP3, PAK4, RRP15, ZFP91,
TNFSF12-TNFSF13, KDM1B, RIMS1, GPR180, MEF2D, LIN7C, SNTB1, ZBTB5, UBN2, GRK3, RUNX3, ZNF740, SLC2A1, ZSWIM4, LARP4, ARHGAP20, TAOK1, BTG1, SNPH, KLF12, SOX6, YPEL1, INO80D, IFFO2, ARHGEF12,
CSRNP2, HLF, TMEM135, PARVA, NFE2L1, GOSR1, PURA, CD276, LAMC1, SNN, GATAD2B, GPD2, SH3PXD2A, SLC25A23, PRDM16, HIC2, TNRC6B, CNOT6L, IGDCC3, USP46, RUNX1T1, STRN, PPP1R9A, KLHL6, TMEM178B,
ELAPOR2, ETV6, HIF1AN, TGFA, ATXN3, IGF2BP1, E2F3, KLHL3, CBX5, SRSF1, NFYA, ANKRD13C, MRTFB, KIF3B, ZNF490
